# GO0016584 nucleosome positioning

Organism: Homo sapiens
Source: miEAA, miRWalk GO mature

microRNAs (33):
- hsa-let-7a-5p
- hsa-let-7b-5p
- hsa-let-7g-3p
- hsa-miR-1-3p
- hsa-miR-1180-3p
- hsa-miR-122-5p
- hsa-miR-1229-3p
- hsa-miR-155-5p
- hsa-miR-16-5p
- hsa-miR-181b-5p
- hsa-miR-186-5p
- hsa-miR-18a-3p
- hsa-miR-192-5p
- hsa-miR-193b-3p
- hsa-miR-21-5p
- hsa-miR-215-5p
- hsa-miR-24-3p
- hsa-miR-26b-5p
- hsa-miR-27b-3p
- hsa-miR-320a-3p
- hsa-miR-324-3p
- hsa-miR-331-3p
- hsa-miR-34a-5p
- hsa-miR-423-5p
- hsa-miR-424-5p
- hsa-miR-455-3p
- hsa-miR-615-3p
- hsa-miR-652-3p
- hsa-miR-744-5p
- hsa-miR-877-3p
- hsa-miR-92a-3p
- hsa-miR-98-5p
- hsa-miR-99b-5p
